# ZNF69 (zinc finger protein 69)

Organism: Homo sapiens
Source: ChEA3 tissue library, breast
Content: genes co-expressed with the factor in samples of this tissue

Co-expressed genes (300):
MRPS17P1, RP11-231P20.2, RILPL2, RHBG, BCL2L14, CCDC150, ZNF556, PLCXD1, CRYZL1, ZNF439, SNX29P2, CCNB3P1, ZNF583, TRMT10B, RP11-586D19.1, ZNF726, MTCO1P25, ZNF793, ZNF844, CFAP221, ZNF347, ZNF774, CCL16, CYP17A1, CTC-281F24.3,
AL354828.2, ZNF620, DDX50P1, ZNF554, ZNF667, TMEM266, ZNF90P3, BNIP3P28, NSRP1, TSPAN10, EIF1AY, AC011380.8, RP11-570L14.1, CTD-3088G3.8, SANBR, CROCCP3, AICDA, NLRP12, GUSBP5, GPR82, RP11-266I3.1, DRAXIN, EXOC3L4, FAM161A, GTF2IRD2,
SCAI, NMNAT1, MRLN, SPATA31C1, VSIG1, ZNF8, ZNF584, AC111200.2, BRDT, IDO2, HYKK, YPEL1, RP11-2I17.1, ZNF566, CTD-2651B20.5, ZNF713, DAPK2, ZNF716, ATP1A4, RP11-339B9.1, ZNF225, OTUD6A, ZNF850, SLC36A2, GEMIN6,
ZNF674, SLC25A16, ZKSCAN7, AC156455.2, CHST6, HAP1, MORN3, RP13-198D9.4, VASH2, RP11-77H9.1, ZFP14, TLCD3B, HYAL4, TERB1, ZNF320, CLNK, ZNF665, PCDH11X, ZNF470, PMCHL1, MSH5, SAG, AP006285.1, AP006285.2, GFOD2,
PCDHGA6, LRRC57, NANOG, DYNC2LI1, XPNPEP3, CDHR4, RP11-805L22.2, FFAR1, CA14, ATP1B4, LRTOMT, CA5A, RASGRP3, ZNF440, RP11-646I6.3, C6orf163, SLC36A3, OR51E2, ZNF738, ARIH2OS, CYP4V2, LRRC2, ZNF763, FGF22, BCL2L15,
MS4A10, TMEM116, BNIP3P37, LY6G5B, IPO5P1, RP11-730A19.5, SCN2B, ANKS4B, PRR23C, ZNF283, RSPH10B2, CEACAM22P, ANKRD44, DGKB, LRMDA, GIPR, SRRM4, SLC25A34, ZNF506, MSANTD1, UBXN2A, RP11-804M7.1, RP11-15G8.1, ZNF835, FCAR,
NOS1, ZNF345, SEC14L6, ASB18, NPFFR2, HRK, ATCAY, MITD1, NLGN4Y, YWHAQP5, MISO1, RP11-169L17.3, SLC22A25, FAM153CP, AC016712.1, ARHGAP42P5, SLC47A1, AP4S1, RP11-310N16.1, FBXO43, FAM74A4, FBXO48, LRRC19, CRIPTO3, PLA2G4D,
TMEM236, ATP6V0A2, ANKRD45, STOML1, ZNF662, ZNF383, SLC35E3, LRRC74B, ZIK1P1, MDS2, ANKDD1A, PSPN, CH507-145C22.2, RP11-100G15.12, SPACA6, ZNF829, CSMD2, RP11-791G16.2, CYP20A1, GTF2IP11, LYRM4, AC110926.4, ZNF605, TMPRSS11B, SLC30A4,
AKR7L, DPY19L2P2, AGO3, GABPB2, AFG2A, ZNF611, TCF23, RBMY2FP, FRRS1L, NPHP1, NDST3, RP11-111M22.2, METTL2B, ASMT, ZNF813, ZNF826P, SPACA9, LRRC36, FAM227A, C5AR2, FAM153B, CIBAR1P2, BSND, MAST1, SPMIP8,
ZNF568, HMGB1P8, SLC16A10, RP11-58E21.1, CEP112, MYL10, RPL29P25, RP11-44D5.1, MPV17L, RPS6P20, RP11-216M21.1, CHST12, KCNJ5, DNAH17, AC074019.2, SLC19A4P, HSPE1P10, NPFFR1, RAD51D, ZNF321P, TVP23C, CNKSR3, ZNF90, CRX, CCDC81,
TLCD2, RP11-1166P10.6, RP11-308D16.2, CTB-134H23.3, CTD-2521M24.4, ZNF570, RP11-820K3.3, FBXL18, TTLL10, RP3-449O17.1, RNF125, C2orf92, HINFP, MTO1, GTF2IP12, KCNE1, IL10, KIR3DX1, NICN1, CASP16P, FAM221B, USP9YP3, AGMAT, SPRYD4, CASP8,
LRRC49, WDR31, IRGQ, ACBD7, PNLIPP1, IGHVII-20-3, TNIP3, OR7D2, CSF2RA, ST3GAL2, RP1-34L19.1, HMGB1P39, AKAP6, APOBEC3D, RP11-365F18.3, RP4-673D20.3, STMND1, MCF2L2, RASEF, RP11-192H23.4, COX18, PHYHD1, FRMPD1, RP11-466F5.6, GPR142
